TELENZEPINE
Homo sapiens, DGIdb

Targets (5):
- CYP2C9 (cytochrome P450 family 2 subfamily C member 9): DTC
- CYP2C19 (cytochrome P450 family 2 subfamily C member 19): DTC
- CYP3A4 (cytochrome P450 family 3 subfamily A member 4): DTC
- EHMT2 (euchromatic histone lysine methyltransferase 2): DTC
- CYP2D6 (cytochrome P450 family 2 subfamily D member 6 (gene/pseudogene)): DTC
